Drugs and their targets in the Therapeutic Target Database (DSigDB)
Organism: Homo sapiens

aphs: inhibitor of PTGS1
CHEMBL432782: inhibitor of PTGS1
AGN-PC-004VN5: inhibitor of PTGS1
CHEMBL491090: inhibitor of PTGS1
Docosahexaenoic acid: inhibitor of PTGS1
Iodosuprofen: inhibitor of PTGS1
CHEMBL253402: inhibitor of PTGS1
CHEMBL514950: inhibitor of PTGS1
Phlorisobutyrophenone: inhibitor of PTGS1
Arachidonic Acid (d8): inhibitor of PTGS1
Bromfenac: inhibitor of PTGS1; drug s of PTGS1
CHEMBL489899: inhibitor of PTGS1
CHEMBL376143: inhibitor of PTGS1
CHEMBL267523: inhibitor of PTGS1
CHEMBL32961: inhibitor of PTGS1
CHEMBL8364: inhibitor of PTGS1
CHEMBL8355: inhibitor of PTGS1
O-Acetylsalicylhydroxamic Acid: inhibitor of PTGS1
4-Amino-N-(2-chloro-phenyl)-benzenesulfonamide: inhibitor of PTGS1
CHEMBL398087: inhibitor of PTGS1
CHEMBL490292: inhibitor of PTGS1
Flurbiprofen methyl ester: inhibitor of PTGS1
CHEMBL106203: inhibitor of PTGS1
2-(1,1'-BIPHENYL-4-YL)PROPANOIC ACID: inhibitor of PTGS1
CHEMBL33814: inhibitor of PTGS1
CHEMBL144218: inhibitor of PTGS1
fenbufen: inhibitor of PTGS1
Salsalate: inhibitor of PTGS1; drug s of PTGS1
CHEMBL342799: inhibitor of PTGS1
CHEMBL376583: inhibitor of PTGS1
CHEMBL325787: inhibitor of PTGS1
CHEMBL1079877: inhibitor of PTGS1
CHEMBL252433: inhibitor of PTGS1
Cimicoxib: inhibitor of PTGS1
Iodoindomethacin: inhibitor of PTGS1
5-Aminosalicylic acid: inhibitor of PTGS1; drug s of PTGS1
CHEMBL513405: inhibitor of PTGS1
CHEMBL236238: inhibitor of PTGS1
phenacetin: inhibitor of PTGS1
CHEMBL389485: inhibitor of PTGS1
